Organism: Homo sapiens
Source: miEAA, miRTarBase mature

microRNAs (83):
hsa-miR-4292 hsa-miR-6129 hsa-miR-887-5p hsa-miR-139-5p hsa-miR-7156-5p hsa-miR-3689b-3p hsa-miR-6861-5p hsa-miR-484 hsa-miR-324-5p hsa-miR-3117-5p hsa-miR-6862-3p hsa-miR-331-3p hsa-miR-124-3p hsa-miR-5698 hsa-miR-6750-3p hsa-miR-4779 hsa-miR-155-5p hsa-miR-4684-5p hsa-miR-32-5p hsa-miR-6779-5p hsa-miR-6760-5p hsa-miR-2117 hsa-miR-6133 hsa-miR-6878-5p hsa-miR-3689a-3p
hsa-miR-548c-3p hsa-miR-4723-5p hsa-miR-30b-3p hsa-miR-4273 hsa-miR-6758-5p hsa-miR-425-3p hsa-miR-1273h-5p hsa-miR-6734-5p hsa-miR-503-3p hsa-miR-3662 hsa-miR-570-3p hsa-miR-7-5p hsa-miR-4644 hsa-miR-8085 hsa-miR-92a-3p hsa-miR-4510 hsa-miR-24-3p hsa-miR-7111-5p hsa-miR-6797-5p hsa-miR-3175 hsa-miR-6856-5p hsa-miR-6791-5p hsa-miR-4311 hsa-miR-583 hsa-miR-6794-5p
hsa-miR-6130 hsa-miR-519e-5p hsa-miR-6731-5p hsa-miR-186-3p hsa-miR-3689c hsa-miR-6784-3p hsa-miR-34c-3p hsa-miR-6780a-5p hsa-miR-1276 hsa-miR-30c-1-3p hsa-miR-6870-5p hsa-miR-515-5p hsa-miR-16-5p hsa-miR-185-5p hsa-miR-1206 hsa-miR-539-5p hsa-miR-6768-5p hsa-miR-26b-3p hsa-miR-5692a hsa-miR-4716-3p hsa-miR-4306 hsa-miR-92b-3p hsa-miR-6865-3p hsa-miR-30c-2-3p hsa-miR-1249-5p
hsa-miR-6127 hsa-miR-548au-3p hsa-miR-6788-5p hsa-miR-1322 hsa-let-7b-5p hsa-miR-6742-3p hsa-miR-3620-3p hsa-miR-504-5p

microRNA set: PSME3
